Set: ENSA
Species: Homo sapiens
Database: Harmonizome dataset Pathway Commons Protein-Protein Interactions
Description: endosulfine alpha. The protein encoded by this gene belongs to a highly conserved cAMP-regulated phosphoprotein (ARPP) family. This protein was identified as an endogenous ligand for the sulfonylurea receptor, ABCC8/SUR1. ABCC8 is the regulatory subunit of the ATP-sensitive potassium (KATP) channel, which is located on the plasma membrane of pancreatic beta cells and plays a key role in the control of insulin release from pancreatic beta cells. This protein is thought to be an endogenous regulator of KATP channels. In vitro studies have demonstrated that this protein modulates insulin secretion through the interaction with KATP channel, and this gene has been proposed as a candidate gene for type 2 diabetes. At least eight alternatively spliced transcript variants encoding distinct isoforms have been observed. [provided by RefSeq, Jul 2008] (NCBI Entrez Gene Database, 2029)
Link: http://www.ncbi.nlm.nih.gov/gene/2029
Set type: interacting protein
Association: protein-protein associations from low-throughput or high-throughput protein-protein interaction data
Measurement: association by data aggregation

Genes (14):
ABCC8, ACD, ARIH2, CNKSR2, ENO2, KCTD15, MASTL, MCM3, POT1, PSEN1, RAP2A, SNCA, TAF1, UBC
